# Intrahepatic Cholestasis of Pregnancy

Organism: Homo sapiens
Source: Comparative Toxicogenomics Database

Marker or mechanism genes (4):
- ABCB4 (ATP binding cassette subfamily B member 4): OMIM 614972
- ATP8B1 (ATPase phospholipid transporting 8B1): OMIM 147480
- TNF (tumor necrosis factor): PMID 23627780
- VCAM1 (vascular cell adhesion molecule 1): PMID 28851649

Identifier: MESH:C535932
